TTK (TTK protein kinase)
Homo sapiens, KEA3, ARCHS4.coexp library

Content: genes co-expressed with the kinase across public RNA-seq samples

Co-expressed genes (300):
HNRNPA2B1, TROAP, RRM1, HNRNPA1, SMC3, ASPM, NR6A1, RIF1, NONO, LMNB1, PBK, NCAPD3, KIF20B, HEATR1, PLK4, PRPF40A, NPM1, HMGB2, ATAD2, LIN9, RAD51AP1, METAP2, RACGAP1, FEN1, HNRNPC,
SKA3, NUF2, L1TD1, SKA2, PRC1, CENPF, CTPS1, SUPT16H, TCP1, IPO5, XPO1, GLO1, MIS18A, CENPA, DLGAP5, ARHGAP11A, SYNCRIP, SMC2, PSMA4, POLQ, CDCA3, CENPK, EIF3E, ZWINT, CDC20,
DSCC1, SERBP1, SPAG5, ECT2, PIMREG, E2F8, OIP5, KNL1, KIF23, DEK, NDC1, BIRC5, NASP, IPO7, ANLN, DESI2, CCT3, CIP2A, RRM2, CCT8, LDHB, SLC16A1, ATAD5, XRCC5, CBX3,
CENPN, POC1A, MIS18BP1, G2E3, XRCC6, PTGES3, ERCC6L, KIF11, CDC7, GAS2L3, CENPH, DARS2, LARS1, UBA2, LIN28B, CENPI, ANP32E, ESPL1, CKS1B, GART, CDC25C, PA2G4, TRIM59, USP44, RUMY3,
DBF4, ESCO2, CCNB1, CHEK1, SET, DEPDC1, SUMO2, USP1, HJURP, RFC3, NAE1, MSH2, SHCBP1, CKAP2, CRIPTO, CDC25A, ACTL6A, U2SURP, MGME1, PRKDC, KIF18A, ORC1, DEPDC1B, IDI1, KIF20A,
RAD54L, BRCA1, G3BP1, NCAPH, TUBA1B, CENPE, KIF24, BUB3, CCT6A, KPNA2, RUMY1, BARD1, FANCI, BUB1B, TERF1, RFC4, MCM10, KNSTRN, CDKN3, HMGN2, CBX5, STIL, DDIAS, PSRC1, SINHCAF,
NUP107, SACK1D, DIAPH3, MASTL, H2AZ1, MAD2L1, NCAPD2, TACC3, BLM, RFC5, CCNB2, KIFC1, SPDL1, SGO2, PSIP1, MCM4, PTTG1, PARP1, SSB, GMPS, CHAF1A, CDCA8, GMNN, TYMS, TUBB,
HSPA8, MZT1, SKA1, MTFR2, ARHGAP19, RUMY2, MCM6, PCLAF, MELK, SKP2, CKAP5, HMMR, PLK1, PARPBP, NUP205, LBR, ARL6IP1, CLSPN, CKS2, UBE2T, PCNA, CDCA7L, DCP2, MND1, BUB1,
ABCE1, CDCA4, HMGB3, RCC2, BORA, CDCA2, CDCA5, GINS2, DTL, TICRR, KIF14, NEMP1, SRSF1, GPSM2, RUMY4, INCENP, CEP55, MYBL2, LRR1, RDX, NDC80, SGO1, SMC4, NEIL3, QSER1,
NCAPG2, RAN, MCM3, VRK1, FOXM1, LRPPRC, KIF4A, RAD54B, TRIP13, HSP90AB1, TOP2A, AURKB, CKAP2L, CSE1L, WDHD1, TIMELESS, TARS1, SEPHS1, GTSE1, ZWILCH, CCT2, IGF2BP1, NUSAP1, NUP37, SNX16,
SUV39H2, FANCD2, HAUS6, FBXO5, NUP35, CCNA2, DNAJA2, TMPO, GINS1, CDK1, TPX2, CDC6, KIF22, KPNB1, DNA2, HASPIN, POLR3G, NUCKS1, CCDC18, UBE2C, BRCA2, KIF2C, NEK2, CCT5, SPC24,
DHFR, NUDT21, ILF2, CENPU, CCNF, AURKA, CENPW, SAE1, DDX21, HSPD1, SSRP1, RAD21, HMGB1, NUP155, IGF2BP3, CENPO, TFAM, NCAPG, IQGAP3, PAICS, HELLS, EXO1, SASS6, RTKN2, CCT4
